Organism: Caenorhabditis elegans
Source: WormEnrichr library GO Biological Process GeneRIF
Set type: genes linked to the term through PubMed papers that mention both

Genes (54):
bli-3, cdk-1, ced-7, ced-8, cki-1, cpna-1, dat-1, ddr-1, ddr-2, dyn-1, dys-1, eff-1, gar-3, ina-1, let-7, lgg-1, lgg-2, lin-39, lit-1, lpr-1, mod-5, nhx-2, nlg-1, nrx-1, nuc-1,
osm-9, par-5, pbo-1, rab-10, rab-11.1, rab-5, rab-6.1, rabx-5, ral-1, sar-1, sec-22, sep-1, sid-5, sma-6, smp-1, sorf-1, sorf-2, spd-2, spe-38, spe-41, srp-2, swip-10, tsp-15, ttr-52, unc-6,
vab-10, vps-33.1, vps-33.2, wrm-1

Gene list: plasma membrane fusion (GO:0045026)
